Disease: Reye syndrome
Species: Caenorhabditis elegans
Database: Alliance of Genome Resources disease annotations
Description: A syndrome characterized by acute brain damage and liver function problems. It has been associated with aspirin consumption by children with viral illness, although it also occurs in the absence of aspirin use.
Identifier: DOID:14525
Synonyms: adult Reye's syndrome; Adult Reye Syndrome; Fatty Liver with Encephalopathy; Reye's Like Syndrome; Reye's syndrome; Reye Johnson Syndrome
Parent terms: is a syndrome; is a Metabolic Brain Diseases; is a steatotic liver disease
Evidence codes: IEA electronic annotation

Associated genes (4):
- arrd-24 (Arrestin C-terminal-like domain-containing protein): implicated via orthology, IEA based on Txnip (Mmu)
- arrd-7 (Arrestin C-terminal-like domain-containing protein): implicated via orthology, IEA based on Txnip (Mmu)
- arrd-8 (Arrestin C-terminal-like domain-containing protein): implicated via orthology, IEA based on Txnip (Mmu)
- arrd-6 (Arrestin C-terminal-like domain-containing protein): implicated via orthology, IEA based on Txnip (Mmu)
